hereditary neuropathy with liability to pressure palsies
Mus musculus, Rat Genome Database disease ontology annotations

A neuropathy characterized by autosomal dominant inheritance of peroneal muscle weakness, peripheral neuropathy, hyporeflexia, tomacula, segmental demyelination/remyelination, decreased motor nerve conduction that has material basis in deletion or point mutation of the PMP22 gene on chromosome 17p12.

Identifier: DOID:0060843
Synonyms: compression neuropathy; current pressure-sensitive neuropathy; familial pressure sensitive neuropathy; familial recurrent polyneuropathy; hereditary liability to pressure palsies; hereditary neuropathy with liability to pressure palsy
Parent terms: is a autosomal dominant disease; is a arthrogryposis multiplex congenita; is a motor peripheral neuropathy
Evidence codes: IAGP association of genotype and phenotype; ISO sequence orthology

Genes annotated directly (2):
- Lmna (lamin A): ISO from ClinVar PMID:16288874
- Pmp22 (peripheral myelin protein 22): IAGP from MouseDO; ISO from CTD; ISO from OMIM; 1 more
